GO term: cohesin complex
Species: Candida dubliniensis CD36
Database: Gene Ontology annotations
Description: A protein complex that is required for sister chromatid cohesion in eukaryotes. The cohesin complex forms a molecular ring complex, and is composed of structural maintenance of chromosomes (SMC) and kleisin proteins. For example, in yeast, the complex is composed of the SMC proteins Smc1p and Smc3p, and the kleisin protein Scc1p. In vertebrates, the complex is composed of the SMC1 (SMC1A or SMC1B) and SMC3 heterodimer attached via their hinge domains to a kleisin (RAD21, REC8 or RAD21L) which links them, and one STAG protein (STAG1, STAG2 or STAG3).
Identifier: GO:0008278
Synonyms: SMC/kleisin ring complex
Parent terms: is a protein-containing complex; part of chromosome
Aspect: cellular component
Evidence codes: IEA electronic annotation

Genes annotated directly (2):
- MCD1 (kleisin alpha): part of, IEA
- SMC1 (cohesin subunit): part of, IEA
